Set: rna secondary structure unwinding
Species: Homo sapiens
Database: Harmonizome dataset GO Biological Process Annotations 2015
Description: The process in which a secondary structure of RNA are broken or 'melted'. (Gene Ontology, GO_0010501)
Link: http://amigo.geneontology.org/amigo/term/GO:0010501
Set type: biological process

Genes (7):
- AGO2 (argonaute RISC catalytic component 2)
- AGO1 (argonaute RISC component 1)
- AGO3 (argonaute RISC catalytic component 3)
- AGO4 (argonaute RISC component 4)
- DDX3X (DEAD-box helicase 3 X-linked)
- DDX39B (DExD-box helicase 39B)
- DHX36 (DEAH-box helicase 36)
